# aplasia/hypoplasia of the clavicles

Organism: Homo sapiens
Source: Harmonizome dataset HPO Gene-Disease Associations
Set type: phenotype
Association: gene-phenotype associations by mapping disease genes to disease phenotypes
Measurement: association by data aggregation

Absence or underdevelopment of the clavicles (collar bones). (Human Phenotype Ontology, HP_0006710)

Genes (21):
- DCHS1 (dachsous cadherin-related 1)
- FGFR2 (fibroblast growth factor receptor 2)
- XYLT1 (xylosyltransferase 1)
- IDUA (alpha-L-iduronidase)
- HOXD13 (homeobox D13)
- TBX3 (T-box transcription factor 3)
- TRIP11 (thyroid hormone receptor interactor 11)
- RUNX2 (RUNX family transcription factor 2)
- EFNB1 (ephrin B1)
- B4GALT7 (beta-1,4-galactosyltransferase 7)
- FLNA (filamin A)
- FIG4 (FIG4 phosphoinositide 5-phosphatase)
- PORCN (porcupine O-acyltransferase)
- NSDHL (NAD(P) dependent 3-beta-hydroxysteroid dehydrogenase NSDHL)
- LMNA (lamin A/C)
- ZMPSTE24 (zinc metallopeptidase STE24)
- ATP7A (ATPase copper transporting alpha)
- WNT7A (Wnt family member 7A)
- FAT4 (FAT atypical cadherin 4)
- NAA10 (N-alpha-acetyltransferase 10, NatA catalytic subunit)
- MSX2 (msh homeobox 2)

Link: http://compbio.charite.de/hpoweb/showterm?id=HP:0006710
